Organism: Gallus gallus
Source: Gene Ontology annotations
Aspect: molecular function
Evidence codes: IEA electronic annotation

Genes annotated directly (1):
- RAPSN (receptor associated protein of the synapse): enables, IEA

Further genes annotated to more specific terms (3):
DLG2 DLG3 DLG1

GO term: structural constituent of postsynaptic specialization
The action of a molecule that contributes to the structural integrity of a postsynaptic specialization.
Identifier: GO:0098879
Parent terms: is a structural constituent of postsynapse
Child terms with annotated genes: structural constituent of postsynaptic density (3)
